mmu-miR-743b-3p
Mus musculus, Enrichr library miRTarBase 2017

Set type: experimentally supported targets of a microRNA
Resource: http://mirtarbase.mbc.nctu.edu.tw/

Genes (93):
ZNF442 Sv2b Galnt4 Tmtc3 Npas3 Cntn2 Ankrd16 Epha7 Ppm1k Plxna4 Dph6 Cpd Galnt10 Itih5 Sfxn4 Rad51d Zswim6 Syp Slc35d2 Pm20d2 Phf3 Hlcs Slc5a3 Pappa Nxph1
Akna ZNF443 Dcun1d1 SERPINA1 C8ORF44-SGK3 Yae1d1 Bach2 Zfhx3 Sec24a Snx27 ZNF559-ZNF177 Lrrc4c Celf2 Trim25 Frem2 Lin28b Elovl5 Cttnbp2nl Grm2 Tmlhe Dek Astn2 Fign Ppm1f Rc3h1
Dusp11 Lrig1 Peg10 Dstyk Anapc11 Iws1 Top2a Nr1d2 Magt1 Grm1 Scn3a Zpbp Rab6a Srrm4 Opa3 Fosl2 Sumf1 Krit1 Dusp18 Gprasp3 St6gal1 Arid2 Cd28 Tmem41b Tsn
Rasa2 Gna14 Serinc1 Sema4d Cd8a Lix1 Scaf11 Pgp Eda2r Asprv1 Kcnv1 Cetn3 Tspan13 Phox2b Aptx C2ORF68 KRTAP10-7 Tbc1d2b
